TG(22:5(4Z,7Z,10Z,13Z,16Z)/16:1(9Z)/18:4(6Z,9Z,12Z,15Z))
Homo sapiens, Harmonizome dataset HMDB Metabolites of Enzymes

Link: http://www.hmdb.ca/metabolites/HMDB54975
Set type: metabolite
Association: protein-metabolite associations by manual literature curation
Measurement: association by literature curation

Genes (34):
- APOA1 (apolipoprotein A1)
- APOA4 (apolipoprotein A4)
- APOA5 (apolipoprotein A5)
- APOB (apolipoprotein B)
- APOC3 (apolipoprotein C3)
- APOE (apolipoprotein E)
- CD36 (CD36 molecule (CD36 blood group))
- CEL (carboxyl ester lipase)
- CES1 (carboxylesterase 1)
- CETP (cholesteryl ester transfer protein)
- CPT1A (carnitine palmitoyltransferase 1A)
- CPT1B (carnitine palmitoyltransferase 1B)
- CPT2 (carnitine palmitoyltransferase 2)
- DGAT1 (diacylglycerol O-acyltransferase 1)
- DGAT2 (diacylglycerol O-acyltransferase 2)
- LIPA (lipase A, lysosomal acid type)
- LIPC (lipase C, hepatic type)
- LIPE (lipase E, hormone sensitive type)
- LIPF (lipase F, gastric type)
- LIPG (lipase G, endothelial type)
- LPL (lipoprotein lipase)
- MGLL (monoglyceride lipase)
- MOGAT1 (monoacylglycerol O-acyltransferase 1)
- MOGAT2 (monoacylglycerol O-acyltransferase 2)
- MOGAT3 (monoacylglycerol O-acyltransferase 3)
- MTTP (microsomal triglyceride transfer protein)
- P4HB (prolyl 4-hydroxylase subunit beta)
- PLB1 (phospholipase B1)
- PNLIP (pancreatic lipase)
- PNLIPRP1 (pancreatic lipase related protein 1)
- PNLIPRP2 (pancreatic lipase related protein 2 (gene/pseudogene))
- PNPLA3 (patatin like domain 3, 1-acylglycerol-3-phosphate O-acyltransferase)
- PNPLA4 (patatin like domain 4, phospholipase and triacylglycerol lipase)
- SLC27A1 (solute carrier family 27 member 1)
